Phenotype: impaired lung lobe morphogenesis
Species: Mus musculus
Database: Mouse Genome Informatics, Mammalian Phenotype annotations of single-gene genotypes
Description: failure to form any of the anatomically and functionally distinct subunits (lobes) comprising the left or right lung
Identifier: MP:0011011
Parent terms: is a abnormal lung development; is a abnormal lung lobe morphology

Genes whose perturbation gives this phenotype (4):
- Shh (sonic hedgehog signaling molecule): Shh<tm1Amc>/Shh<tm1Amc> PMID:9768363
- Fgfr2 (fibroblast growth factor receptor 2): Fgfr2<tm2.3Dsn>/Fgfr2<+> PMID:11274405; Fgfr2<m1Sgg>/Fgfr2<m1Sgg> PMID:20503384
- Sinhcaf (SIN3-HDAC complex associated factor): Sinhcaf<tm1.2Hmd>/Sinhcaf<tm1.2Hmd> PMID:30070635
- Itga8 (integrin alpha 8): Itga8<tm1Lfr>/Itga8<tm1Lfr> PMID:19769957
